# Pancreas - Fibroblasts (cell type enriched in tissue)

Organism: Homo sapiens
Source: Human Protein Atlas

Genes (67):
ABCA6, ABCA8, ABCA9, ABI3BP, ADCYAP1R1, ADH1B, ANKRD35, APOD, AR, BNC2, C1QTNF7, C7, CCN5, CFD, CHRDL1, CNTFR, CPED1, CXCL14, CYBRD1, DCN, DOK6, DPT, ECM2, FBLN1, FBLN2,
FIBIN, FMO2, FOLH1, GLI3, GLP2R, GLT8D2, GPC3, GSTM5, HMCN1, HTRA3, IGFBP5, IGSF10, LHFPL6, LRFN5, LRRN4CL, LSAMP, LTBP1, LTBP4, MASP1, MFAP4, NEGR1, NPR3, OGN, OLFML1, OMD,
PI16, PODN, PRELP, PTGIS, PYGM, RELN, RSPO3, SCARA5, SEMA3D, SFRP1, SGCD, SLC24A3, SLIT2, SLIT3, SMOC2, ZFHX4, ZFPM2
